microRNA set: response to light stimulus (GO:0009416)
Species: Arabidopsis thaliana
Database: miEAA, GO Annotations indirect mature

microRNAs (4):
ath-miR163, ath-miR398a-3p, ath-miR398b-3p, ath-miR398c-3p
